microRNA set: cellular chemical homeostasis
Species: Homo sapiens
Database: miEAA, miRPathDB GO Biological process mature

microRNAs (19):
- hsa-miR-1-3p
- hsa-miR-126-3p
- hsa-miR-130a-3p
- hsa-miR-187-3p
- hsa-miR-196b-5p
- hsa-miR-203a-3p
- hsa-miR-206
- hsa-miR-21-5p
- hsa-miR-22-3p
- hsa-miR-29b-3p
- hsa-miR-302a-5p
- hsa-miR-339-3p
- hsa-miR-365a-3p
- hsa-miR-4278
- hsa-miR-451a
- hsa-miR-4670-5p
- hsa-miR-494-3p
- hsa-miR-6716-3p
- hsa-miR-9-5p
